Organism: Mus musculus
Source: Gene Ontology annotations
Aspect: biological process
Evidence codes: IDA direct assay; IEA electronic annotation; IMP mutant phenotype; TAS traceable author statement

Genes annotated directly (3):
- Entpd5 (ectonucleoside triphosphate diphosphohydrolase 5): acts upstream of positive effect, IMP PMID:21074248
- Selenof (selenoprotein F): involved in, TAS PMID:11278576; IEA
- Sh3glb1 (SH3-domain GRB2-like B1 (endophilin)): acts upstream of or within, IDA (has input Bax) PMID:16227588

GO term: 'de novo' post-translational protein folding
The process of assisting in the correct noncovalent folding of newly formed polypeptides or folding intermediates of polypeptides that have exited the ribosome and/or have been stabilized and transferred by other chaperone proteins. This process could involve several cycles of ATP hydrolysis.
Identifier: GO:0051084
Synonyms: 'de novo' posttranslational protein folding
Parent terms: is a 'de novo' protein folding
